Guanosine-5'-Triphosphate
Homo sapiens, Harmonizome dataset DrugBank Drug Targets

Link: http://www.drugbank.ca/drugs/DB04137
Set type: drug
Association: protein-drug associations by manual literature curation
Measurement: association by literature curation

Genes (10):
- ADSS1 (adenylosuccinate synthase 1)
- ARF1 (ARF GTPase 1)
- GLUD1 (glutamate dehydrogenase 1)
- HRAS (HRas proto-oncogene, GTPase)
- PFKFB1 (6-phosphofructo-2-kinase/fructose-2,6-biphosphatase 1)
- RAB5A (RAB5A, member RAS oncogene family)
- RAP2A (RAP2A, member of RAS oncogene family)
- RHEB (Ras homolog, mTORC1 binding)
- RND3 (Rho family GTPase 3)
- UCKL1 (uridine-cytidine kinase 1 like 1)
